GO0015450 p p bond hydrolysis driven protein transmembrane transporter activity
Homo sapiens, miEAA, miRWalk GO mature

microRNAs (22):
hsa-miR-93-3p hsa-miR-186-5p hsa-miR-16-5p hsa-miR-484 hsa-let-7b-5p hsa-miR-98-5p hsa-miR-148a-3p hsa-miR-30a-5p hsa-miR-221-3p hsa-miR-1260b hsa-miR-503-5p hsa-miR-196a-5p hsa-miR-155-5p hsa-miR-3176 hsa-miR-331-3p hsa-miR-20a-5p hsa-miR-615-3p hsa-miR-125b-5p hsa-miR-29c-3p hsa-let-7d-5p hsa-miR-375-3p hsa-miR-26b-5p
